Organism: Mus musculus
Source: ChIP-Atlas target genes
Method: ChIP-seq peaks within 1 kb of the transcription start site, averaged over public experiments; at most 1,000 genes are listed

Genes ranked by mean peak score (116):
Cibar2 Tnni1 Hpcal4 Kifc3 Osbp Flywch1 Sdhaf4 Dlc1 Slc25a51 Nop14 Grk4 Tshz3 Lrrn4 Adamts13 Trafd1 Runx1t1 Oasl1 Cdh2 Limk1 Mpp7 Gm5622 Efnb3 Pecam1 Tube1 Fam229b
Sumf2 Rab3il1 Popdc2 Gm10033 Alpk2 Ablim1 Klhdc8b Ccdc71 Ets1 Schip1 Colq Cd24a Wdr76 Mfap1a H4c18 Ptpre Or5c1 Ppp4r3b Asmt Radil Impdh2 Grid2ip Ints14 Lrrfip2 Tecpr2
Cinp Scd2 Aars2 Cgrrf1 Cers4 Arid1a Zfp446 Wdr47 Stk38 Alpk3 Zmym6 Cpa2 Gata2 Usf1 Sh2b3 Gbp8 Slc12a4 Ubtd1 Pgf Mms19 Mylk3 Atp6v0d1 Adcy7 Rnpep Wfikkn1
Hbp1 Gramd1b Dact1 Gosr2 Lig4 Olfml3 Dnajb13 Mapk3 Zfp81 Pdlim3 Plekhb1 Slc26a11 Sgsh Rbpms Eef1g Cirbp Pld3 2310022A10Rik Osbpl2 Cacna1c Ccn2 Prorsd1 Hes1 Zfp975 Masp1
Ano3 Rhoc Harbi1 Atg13 Cdv3 Tars1 Ttc29 Zfp622 Rnd3 Vrtn Acads Zc3hav1l Surf6 Spmip8 Nutf2 Prl3d1

Factor: Hand1 (heart and neural crest derivatives expressed 1)
